Organism: Sus scrofa
Source: Gene Ontology annotations
Aspect: biological process
Evidence codes: ISS sequence or structural similarity

Genes annotated directly (1):
- LMNA (lamin A/C): involved in, ISS

GO term: DNA double-strand break attachment to nuclear envelope
A process in which the DNA double-strand breaks are attached to the inner surface of the nuclear envelope proximal to the spindle pole body, or iMTOCs.
Identifier: GO:1990683
Parent terms: is a chromosome attachment to the nuclear envelope
